autonomic nervous system disease
Homo sapiens, Harmonizome dataset DISEASES Text-mining Gene-Disease Association Evidence Scores

Set type: disease
Association: gene-disease associations from automated text-mining of biomedical literature
Measurement: association by text-mining

Genes (227):
INS, PPY, CALCA, TAC1, TTR, NPS, AKR1B1, MAP6D1, ALB, GCG, NGF, NPY, MLN, HBA1, HBA2, DBH, CBR4, CCK, REN, SST, TACR1, GABBR1, GPC3, DPYSL5, ACE,
PDSS2, ZDHHC23, ANKLE2, CDK13, FRMPD1, CLDN11, GIP, GAD2, GAST, DPYSL4, HCN3, LIN9, NPPA, CD6, TH, MLNR, ACHE, HFM1, ELP1, SORD, ADRA1A, REXO2, AVP, BMP2K, KNG1,
AAAS, SPTLC1, KCNJ5, C1QC, SKAP2, APCS, MME, CHAT, NDUFA5, RETREG1, BGLAP, POMC, ADAM2, SYNM, SYCP3, PRSS50, PYY, ETS2, TNF, HCN1, MBD5, EDN1, WNK1, EHMT1, IGF1,
AGK, FBXO17, MMP10, GSN, BRS3, AKR7A3, CHST3, FA2H, SLC25A19, TTC34, ETV3, IL1B, VIP, DST, MLX, LACTB, SPAG7, KCNJ3, NCS1, KRT81, HCN4, CHAD, AMBP, BSN, HAND1,
HCN2, MRC1, THAP1, FAP, MGAM, CRBN, PCP2, DMRTA1, ALPG, ALPP, ALPL, IGLV5-52, ALLC, SCN9A, RAMP1, GCH1, NTS, C1QA, LCK, CHRNA4, NTF3, WFS1, WDFY2, ANXA3, PTH,
FOS, SLC67A1, LPIN1, CSNK2A1, LHB, B2M, RPIA, LCAT, CD27, UBA52, SH3BP5, GGT2P, SCN10A, NF1, PPP3R1, ADAR, IGLL5, ITGA3, GPI, RIPK4, PPT1, GGT1, FGB, ADGRV1, ANO1,
LDHC, NUMBL, GPANK1, MAGEC1, LAX1, WDR20, CASK, PTPRN, GDNF, SLC18A3, CFP, HM13, ZNF135, FRS2, F3, WARS1, TRAF3, IL6, NANP, SNRPD1, AOC2, MYOG, CALCRL, VAPA, VIM,
IL1RN, IFNA2, AHSG, IVL, SLC18A2, CYP7A1, SPTA1, MTHFR, IFT122, KRT14, MYOD1, NELFCD, FLNA, REEP5, SP7, EWSR1, NTRK1, CALCR, CBL, MARCHF7, CLEC3A, IBSP, CLEC2B, PRSS21, SOD2,
PTPN13, GZMB, CARD17P, CLEC10A, PART1, PPBP, ALDH3A2, PENK, CCL2, KRT86, TYRO3, NCAM1, IL5, ENO2, CABIN1, SREBF1, HLA-A, EDNRB, AMD1, MPO, PARP1, LPO, ECI1, TRO, ANPEP,
TYR, ITGA2
